Organism: Drosophila melanogaster
Source: FlyBase phenotype annotations (phenotypic class, or the anatomical structure affected)

Genes whose perturbation gives this phenotype (5):
- insc (inscuteable): insc<P49> PMID:10068642
- spdo (sanpodo): spdo<K433> PMID:10068642
- ab (abrupt): ab<clu3> PMID:7498790; ab<clu-1> PMID:7498790; ab<clu2> PMID:7498790; 2 more
- numb (numb): numb<1> PMID:10068642; numb<1> PMID:9428422
- kn (knot): kn<hs.PS> PMID:10068642

Phenotype: muscle cell of abdominal 7 dorsal oblique muscle 5
Any muscle cell (FBbt:00005074) that is part of some abdominal 7 dorsal oblique muscle 5 (FBbt:00058727).
Identifier: FBbt:00000923
Synonyms: A7 DO5 cell
Parent terms: is a muscle cell of dorsal oblique muscle 5; is a abdominal 7 dorsal oblique muscle cell; part of abdominal 7 dorsal oblique muscle 5
